autosomal recessive intellectual developmental disorder 68
Caenorhabditis elegans, Alliance of Genome Resources disease annotations

An autosomal recessive intellectual developmental disorder that has material basis in homozygous mutation in the TRMT1 gene on chromosome 19p13.

Identifier: DOID:0081229
Synonyms: mental retardation, autosomal recessive 68; MRT68; TRMT1-related condition
Parent terms: is a autosomal recessive intellectual developmental disorder
Evidence codes: IEA electronic annotation

Associated genes (1):
- trm-1 (tRNA (guanine(26)-N(2))-dimethyltransferase): implicated via orthology, IEA based on TRMT1 (Hsa)
